# cytoophidium

Organism: Homo sapiens
Source: miEAA, miRPathDB GO Cellular component mature

microRNAs (2):
- hsa-miR-1260b
- hsa-miR-484
